Transcription factor: ZBTB41 (zinc finger and BTB domain containing 41)
Species: Homo sapiens
Database: ChEA3 tissue library, innate immunity
Content: genes co-expressed with the factor in samples of this tissue

Co-expressed genes (300):
EXOC5, ERBIN, IPMK, PJA2, CLASP2, SPAST, TRIM23, ACBD5, SCAMP1, GSK3B, ZFP28, CAMSAP2, RSBN1, ZNF25, PCNX4, CDK14, ZNF354C, SERINC1, PANK3, LNPK, TM9SF3, TAOK1, FER, APC, USP47,
FBXW11, TMEM106B, ZMYND11, FAM199X, QKI, AKT3, ARPP19, CLCN3, PRKCI, CASD1, ANKRD50, KIF1B, EGLN1, ANKRD13C, SMAD5, FBXO11, KRAS, GAB1, ARHGAP21, KLHDC10, PTPN11, DHX40, DYNC1H1, ZNF181, OBI1,
FRS2, PPP2R5E, SLC30A9, RFX3, TTC3, SIPA1L2, PAFAH1B1, SPIN1, NR3C2, CEP290, LRRC37A16P, KLHL9, KCTD3, SMIM13, TNIK, KIF3A, SAMD8, CASK, RORA, ZRANB1, SEPTIN11, TMEM170A, NSD3, KATNAL1, RDX,
ZNF12, UBE3A, RUFY3, PRKAB2, TMEM47, RABEP1, BMPR2, MAGI3, TMCC1, ANKRD26, TRIM2, ZFHX4, NBEA, DZIP3, STOX2, TMEFF1, P4HA1, FAM3C, TRIM37, PPP1R9A, MARCHF6, CEP170, CANX, PYGO1, BTBD10,
TMEM178B, FNBP1L, SEPTIN7, SUCO, MIB1, MATR3, SYT9, TMEM65, NADK2, NTRK2, LIFR, DCX, TPR, CSRNP3, MAP2, KIF21A, ATAD1, ZNF608, CXADR, CLVS2, CACNA2D1, PGAP1, KDM3A, PFN2, CDO1,
GXYLT1, SPTBN1, DDX6, CTNND2, SCRN3, CREBZF, PEG3, HLTF, SOX9, BTBD3, ERBB4, GPM6B, ASXL3, YWHAZ, RP3-403A15.5, NEK1, TCAF1, ADGRB3, KIF5C, DYNC1LI2, PNMA2, PPFIA2, ARHGAP5, USP22, EML5,
AFDN, ZNF770, LGR4, NOVA2, SOX11, TJP1, DOCK7, RAB3C, FBXO45, FLRT3, PPP1R3C, ERC1, LRRC4C, CHL1, B3GALNT1, RBFOX2, ROBO1, DCLK1, ZFP90, CDC42BPA, BOD1L1, VGLL3, FAM171B, PAM, SGCB,
MSL1, POU3F4, ROBO2, ANK2, ZIC3, TNKS, PDE3A, RABGAP1, FZD3, POU3F2, MAP6, DACH1, PAK3, CNTN1, MAP1B, MBOAT2, UNC5D, SCN3A, AKAP6, GRIA4, ZNF148, THSD7A, ZIC1, GRIA3, NFIA,
ELAVL2, LRATD1, SLC16A14, MPDZ, SCOC, FIGN, MAGI1, KIAA1549L, DDAH1, TMOD2, MN1, RUNX1T1, PARD3B, CCDC82, APP, LRCH2, ZNF558, ENAH, CCDC112, STK39, RCN1, RP11-382A20.3, VANGL2, ABI2, NCKAP1,
NEO1, PCDHB10, MYEF2, KIAA1549, ADGRL2, ATL1, PTPN21, PCDHGB7, DPYSL3, KIF5A, NOS1AP, EDNRB, FAT3, SLC35F1, LRP2, SYT1, CDH2, LCA5, DCC, EBF2, MXI1, KIFAP3, MYH10, WASF3, SCRN1,
PCDHA6, ZNF260, TENM3, WNT3, WNK3, HSPA13, GPR161, KIAA0408, DLG2, NEUROD6, SNAPC3, RALGPS1, SLC12A2, NF1, TNPO1, UBE2H, NOL4, OGA, MTX3, ZNF711, ZNF532, FIBIN, FAT4, MAPK10, AP2B1,
SDK1, PGAP4, RPRD1A, RCN2, SORBS1, PCDH18, MMP16, ZNF536, TENM1, TOX3, ITSN1, SMARCA1, TRIM9, DZIP1, MEGF10, LAMA2, PTPRD, ZYG11B, AZIN1, DPP10, XPR1, NUDT3, GOLGA2P10, PCYT1B, PAX3
